Organism: Homo sapiens
Source: ChEA3 tissue library, upper GI
Content: genes co-expressed with the factor in samples of this tissue

Co-expressed genes (300):
SPG11, ZNF805, USP34, STS, ZNF680, SYNE1, BIRC6, LTN1, SF3B1, FAT3, HECTD1, PPP1R8P1, FBXL5, UBE2CP1, NIPA1, BLTP1, UBE2SP2, MKRN5P, LNPEP, CHRM2, PARD6A, ERCC6L2, AC125232.1, RIMBP3C, MACF1,
RPS2P39, SPTBN1, RP11-161H23.10, DST, PLCG2, ARHGEF12, OBSCN, CEP192, RP11-1023L17.2, CDON, LRRC14, ATP11B, WDFY3, DIRC1, SIK2, POMK, SACS, TAS2R19, PTAR1, SHLD2P2, NBAS, TAS2R20, LRPPRC, FAT1, LIFR,
TRANK1, MBTPS1, AC008072.1, RGPD6, POSTN, IL12A, AGO4, TOP2B, RBSN, HUWE1, WASH5P, TAS2R31, DDX17, ABHD13, WDR7, UNC13B, CTB-78O21.1, IFNK, ZNF354B, RP1-37M3.8, AC004754.3, RALGAPA1, MED13, NOTCH2, TAB2,
CASQ1, VPS8, ITGAV, AHCTF1, FGF20, H1-3, FREM2, SYNE2, NSD1, ARFGEF1, MED23, ARL8B, PANK3, SETD2, MARCHF1, FAT4, FBXW11, COL12A1, MED13L, VPS13D, OR1J1, RANBP2, RP11-575G13.2, RC3H2, ERBIN,
WDR74, XRN1, BIVM-ERCC5, PRH1-PRR4, UBR1, NADK2, CXXC1P1, CSDE1, IFT140, USP7, TEAD3, AP004289.2, ATP8A1, C3orf18, TPR, ASH1L, SS18, ACVR1B, RPL29P3, ITGB1BP1, PCDHGA4, OGT, RPL10P5, RP11-311B14.1, ARFGEF2,
MTND4P13, LTBP1, EIF4B, KMT2C, RP11-521A24.1, PCDHGB3, CSF1, APC, TEAD1, ZNF749, TRIO, SMCHD1, PNRC2P1, MTRNR2L6, CTNNB1, ECEL1P2, FGFR2, RPSAP6, LAMB1, EPS15, RP11-334L9.1, TNKS2, MPP3, HIPK3, NCOA2,
TAS2R3, PCDHGC4, BACE1, DNAH1, WDR11, KALRN, SACK1A, PLLP, SAMM50P1, SYS1, RP11-745A24.2, ERC1, UTRN, EPB41, TMEM177, PTPRS, VWDE, RPL36AP13, RP11-1319K7.1, RP11-195E2.2, CPD, LAMC1, TNPO1, VPS13C, PUM2,
ZBTB24, FZD3, HELZ, RP11-648L3.1, SEL1L, MTRNR2L8, AKT1S1, ARHGAP32, PRKD1, TEX47, UTP20, SLC38A12, MTMR4, TXNIP, FOXRED1, DDX3X, H2AC21, LRIG1, ZDHHC11, USP9X, PIP4K2B, DICER1, PCDHA12, RICTOR, FRYL,
GPR52, ARHGAP5, HTR1B, ATP8B1, UBR4, SLC12A2, RASA1, CLTC, ALG11, HMCN1, COL4A1, PPIP5K1, ATP2B4, PAXBP1, ARHGEF11, SLC10A4, MGAT4A, PABPC1P4, KAT5, KIAA0513, ARHGAP21, SEC31A, PATJ, SMYD1, SPDYE16,
N4BP2L2, ZFYVE9, SNRPGP18, USP38, RP11-677M14.6, UBE3AP2, PPP1R12B, PRPF8, EFCAB14, PPEF2, AC096921.2, UBR5, PI15, LRP1, SMG1P5, RP11-797J4.1, PACSIN2, PIK3C2G, ARRDC3, ATP9A, RNF169, SMG1, AC109631.1, RP11-366L18.1, DCHS1,
KIAA0753, SERINC5, RELN, PRLR, TEX15, DOP1A, PDS5A, H4C4, PAWR, PDE5A, INSR, ZMYND8, EML4, TRIM2, ITSN2, FBN1, FUNDC1, RP11-712B9.6, KCNJ16, CRYBG3, NDUFS1, H1-5, AC019070.1, ZNF792, OGA,
PCDHGB8P, PTCH2, SPATA13, RPSAP52, ARHGEF2, SLMAP, PLCB1, USP19, RP11-863K10.4, SHANK2, MARCHF7, AFF4, AC006994.1, FUT9, DAPK1, AP000350.6, PSD2, CRAT, MCRIP2P1, LRRFIP2, MXRA5, ZNF484, FGD3, RP4-597J3.1, ECPAS

Transcription factor: ZBTB41 (zinc finger and BTB domain containing 41)
